Hemoglobin SC Disease
Homo sapiens, Rat Genome Database disease ontology annotations

One of the sickle cell disorders characterized by the presence of both hemoglobin S and hemoglobin C. It is similar to, but less severe than sickle cell anemia.

Identifier: DOID:9006672
Synonyms: haemoglobin SC disease; Hb-S/Hb-C disease; Hb SC disease; hemoglobin SC diseases; SC disease; sickle cell hemoglobin C disease
Parent terms: is a sickle cell anemia
Evidence codes: IAGP association of genotype and phenotype

Genes annotated directly (1):
- HBB (hemoglobin subunit beta): IAGP from ClinVar PMID:11830454
